# CHAT

Organism: Homo sapiens
Source: miEAA, miRTarBase mature

microRNAs (2):
- hsa-miR-30b-5p
- hsa-miR-335-5p
